Organism: Homo sapiens
Source: Probes & Drugs

Targets (4):
- CA1 (carbonic anhydrase 1): biochemical pActivity 5.01
- MMP2 (matrix metallopeptidase 2): cellular pActivity 4.17
- CA2 (carbonic anhydrase 2): biochemical pActivity 5.33
- CA9 (carbonic anhydrase 9): biochemical pActivity 5.04

Compound: PD179906
